Organism: Homo sapiens
Source: Enrichr library BioPlex 2017
Set type: proteins that physically interact with the named protein or belong to its complex
Resource: http://bioplex.hms.harvard.edu/

Genes (29):
ANKRD28, CACNG5, CENPB, E4F1, FGF3, GPR156, H1-1, H2AX, IFFO1, KBTBD6, KBTBD7, LHX4, LTBP4, MRPS34, MRPS9, NIFK, PPAN, PPP6R2, RPL30, RPS14, RPS2, RPSA, SART3, SHCBP1, THAP12,
TRIM41, UBE2O, XAGE1A, ZC3HAV1

Set: ZNF574
